microRNA set: Atp6v0a1
Species: Mus musculus
Database: miEAA, miRTarBase mature

microRNAs (1):
mmu-miR-9-5p
